# positive regulation of lysosomal membrane permeability

Organism: Rattus norvegicus
Source: Gene Ontology annotations
Aspect: biological process
Evidence codes: IMP mutant phenotype; ISO sequence orthology

Any process that increases the frequency, rate or extent of the passage or uptake of molecules by the lysosomal membrane.

Genes annotated directly (2):
- Laptm5 (lysosomal protein transmembrane 5): involved in, ISO
- Hspa8 (heat shock protein family A (Hsp70) member 8): involved in, IMP PMID:9038169

Identifier: GO:0097214
Synonyms: positive regulation of lysosome membrane permeability
Parent terms: is a regulation of lysosomal membrane permeability; is a positive regulation of membrane permeability
